minus-end-directed vesicle transport along microtubule
Mus musculus, Gene Ontology annotations

The directed movement of a vesicle towards the minus end of a microtubule, mediated by motor proteins. This process begins with the attachment of a vesicle to a microtubule, and ends when the vesicle reaches its final destination.

Identifier: GO:0072382
Synonyms: microtubule minus-end-directed vesicle localization
Parent terms: is a vesicle transport along microtubule; is a minus-end-directed organelle transport along microtubule
Aspect: biological process
Evidence codes: IMP mutant phenotype

Genes annotated directly (1):
- Kifc1 (kinesin family member C1): acts upstream of or within, IMP (occurs in liver) PMID:17360972
